Organism: Dictyostelium discoideum
Source: Gene Ontology annotations
Aspect: biological process
Evidence codes: IBA biological aspect of ancestor

Genes annotated directly (1):
- DDB_G0283951 (hypothetical protein): involved in, IBA

GO term: glycerol-3-phosphate shuttle
The process of transferring reducing equivalents from NADH in the cytosol into the mitochondria via glycerol-3-phosphate. Cytosolic glycerol-3-phosphate dehydrogenase uses NADH to convert dihydroxyacetone phosphate (DHAP) to glycerol-3-phosphate (G3P) in the cytosol; G3P then diffuses into the mitochondria where mitochondrial glycerol-3-phosphate dehydrogenase uses FAD to convert G3P back to DHAP; the electrons on the reduced FADH2 are then available for use in the electron transport chain, and DHAP returns to the cytosol to complete the cycle.
Identifier: GO:0006127
Synonyms: glycerol phosphate shuttle; glycerophosphate shuttle
Parent terms: is a NAD+ metabolic process
